Experiment (factor, cell type, genome): USF2 GM12878 HG19
Species: Homo sapiens
Database: ChEA3, ENCODE ChIP-seq library
Content: genes bound by the factor in one ENCODE ChIP-seq experiment

Putative targets (1822):
PEX10, ILK, C1QBP, ZNF529, SRSF10, CAMTA2, SSR1, GNB1, ZNF343, SUCLG1, TTC27, ZMYND12, PIEZO1, MARS2, ZNF253, MTCH2, ABCC10, KLHL12, SERPINI1, ZMAT1, PSMA6, HDAC5, NMNAT1, ZNF226, ENO1-AS1,
LINS1, ENDOG, TCEAL8, PNPO, DIS3, DYNLT2, ELAC2, FH, TMEM126A, CENPC, LTN1, ABHD2, SF3B2, RPS10, DYNLRB1, CDCA5, ZFYVE16, CHERP, THAP9, MFHAS1, ATG10, TBC1D8, RBBP4, POR, SWAP70,
TCTN1, ALKBH2, KPNA3, B3GNT9, LYAR, BDNF-AS, CYP7B1, EZH1, VPS50, PPM1D, SELENOT, NOC4L, SRPRA, KCNH4, RPS3, TEX9, MDP1, PRCD, MRPS12, ABCF3, CTSD, KHDC4, PUSL1, LY9, MKRN2,
ANO9, ENOPH1, SCAMP3, IDUA, POLR3F, FSD1L, ZNF333, TMEM217, SLC66A1, PDF, LYRM7, SAMD12, YKT6, KDM5A, IFT172, SARNP, CSDE1, CLINT1, RBM14, ZNF843, TBC1D19, CCNB2, NDUFV1, TOR3A, CLCN4,
TMEM127, PSMA7, NR3C2, PIK3C3, ZSCAN20, TAMM41, AZIN1, TIPRL, YIPF2, VPS4B, NR2C1, MCPH1, FBL, TBCD, SF3A3, UBE2E2, PGGT1B, ZNF233, GMDS, OVCA2, RBX1, ENTPD6, CNPY4, ANP32B, ATG5,
TMBIM1, MIR4449, PKMYT1, PDHA1, CCT8, UQCRFS1, CLK4, ERCC5, ATG14, SLC46A3, JMY, KDM2B, MIR181A2HG, FER1L6-AS1, ASPSCR1, COMMD1, MIR4470, HEXIM2, NLE1, RFC1, CNIH4, ZNF44, RIPK3, RASAL3, IRF3,
GPATCH3, PHC3, U2AF1, CCNDBP1, CSNK1G3, POLR2K, ALG10B, SEC23A, RSL24D1, FASTKD3, RRP15, CRB3, B9D1, PLRG1, ATP1A1, COIL, SELPLG, IVNS1ABP, PECR, HSPA2, TXLNB, CSTB, TRAPPC12, PUS1, SLF1,
STAMBP, COX11, TNFSF13, SCFD2, SLC11A2, LRGUK, IER2, PPME1, PSD4, FTO, SLC38A7, IFT140, ABRAXAS2, ERICH1, TTLL4, ARFIP2, GPR183, CEP295, TBC1D23, MAFG, GEM, SIRT4, FBXW7, OBI1, EIF2S2,
CDK5RAP1, SF3B5, ARMCX3, COMMD9, NEURL3, SLC9B1, OSTC, UBE2B, AGPAT4, TRIM55, RUNX1, SLC25A42, AEN, AIMP2, POMT2, HOXA7, DBI, KIAA0586, NIFK, NAT10, CCDC159, KLHL23, SELENOS, RILPL2, LINC00426,
WASHC2A, DRAM1, CENPE, ADK, CDC42, IKZF3, PDCD11, CATSPERG, HMOX1, NAT9, SEC14L1, ATP6V0E2, ST8SIA4, PPIH, SNX17, UCHL5, THOC1, IFNGR1, GRIK4, RNF213, LMBRD1, CCT6B, RDH14, ATP5MC3, UNC45A,
PSMD8, FDPS, IGFLR1, EAF2, XPO5, VPS4A, CABIN1, SCAND2P, CKAP2L, RPS8, ZNF512, ERLIN2, ACER2, IARS2, NRARP, TESC, ZNF100, EIF4G1, PRKN, MBD2, MIR645, NISCH, RIF1, WDR35, SLC3A2,
EMB, RUFY1, NLN, CALR3, FAHD1, GOLGB1, SNAPC1, CTR9, LINC00235, DTWD2, SYNRG, GTF3C6, STXBP4, DCBLD2, LEKR1, NAP1L4, IPO4, GAS2L3, TGFBRAP1, CREM, RPL19, DDX55, SCRN2, AK4, STIM2,
TMEM132A, DNASE2, PCYT1A, WBP2NL, SEMA6A, PRDX4, THRAP3, TOR2A, RIOK1, TPD52L2, CPAP, ZNF551, ODF2, ATG4B, ZNF576, CYB561D2, CCDC86, MIR3928, ANKRA2, DHX40, RNASEK, PPOX, PMPCB, PHAX, TMEM52,
BPNT1, GSTZ1, USPL1, FOXRED1, SLC26A2, ELMOD2, THAP7-AS1, LAPTM5, RAD51, VGF, NCOA3, IFT27, EIF3D, SLC35D4, SRSF4, BRI3, GUSB, RARS2, SUMF1, DPH3, TOX4, VWA8, COPS7B, WDR89, SPRYD4,
NARS2, OST4, MITD1, RPIA, S100A6, COMMD3-BMI1, ZNF276, SMIM11, SLC7A11, ZNF501, MAGOHB, C1GALT1C1, COPE, ARHGAP45, BATF2, HSPBAP1, MRPS14, PSPH, GCFC2, TMX1, PPIG, ILKAP, ATG2B, GCHFR, EXOSC6,
TRA2B, TBC1D14, KCTD17, EIF3J, GDE1, EXD2, NDUFB10, CTNNB1, WDR81, CDK6, HM13, GUK1, CERS6, KPNA2, RRP12, ENGASE, TXNDC16, NOL6, ZNF322, ACAD11, ANKS3, ZNF844, CENPM, BLOC1S1, ZNF785,
GALT, ELOVL7, TUFM, GLOD4, ATM, ZNF786, RPF2, NEU1, RSU1, POC1A, EXOSC8, CIAO3, CD46, POLR2G, GANAB, MIR4505, EDEM1, SBNO2, TRMT61A, CCNG2, LNPK, TBL3, DPM1, NSFL1C, SOD1,
ARL6IP1, ZNF528, HSBP1, LRRC8B, ADPRS, PCYT2, CLP1, ALG8, ZNF462, TNFRSF10B, CHCHD2, AGBL2, RAD50, PAICS, GPRASP3, MFSD2A, ATF6B, MYSM1, TBC1D5, PITRM1, DLGAP1-AS1, ATF7, SLCO5A1, TECR, TOMM70,
MELTF-AS1, CCT4, CALU, MBTPS1, AGA, KAT2A, ALDH18A1, FLOT2, TMEM126B, SAP30BP, COPS9, TMED7-TICAM2, ERO1A, CFL1P1, SPAG8, SVIP, MBD1, SLC2A8, POLR3G, CYTH2, ZWINT, YIPF5, RPAP3, CEACAM1, IARS1,
TEX264, ZNHIT2, CHM, MRPL58, INTS6L, UGGT1, NEK7, PNO1, MINDY1, OIP5-AS1, ZNF2, PLEKHF2, AVL9, ATRN, RPS29, PROCA1, DAD1, ZNF195, SLC7A5P2, UBALD2, ALDH5A1, VPS11, TAGAP, ANKRD34A, PCCB,
ELK1, ADORA2A, TOMM20, ENPP5, COMMD4, HOXC9, NUDT1, B3GALT2, HSF2, INSIG1, FAABTP, WASL, AFG3L2, PAK2, GGCT, CASP8, GCAT, MIA2, POLB, RPP30, ADARB2-AS1, CRY1, ZSCAN29, SPG21, CHCHD1,
FASTKD5, HTT-AS, MRPL30, POLR2B, ZNF837, EIF1AD, TMPO, SEPHS2, INTU, PRPF39, PTMA, MS4A1, ZBTB24, REXO2, SEC13, CD2BP2, NEU3, ALG3, NCBP1, MTX3, EXOSC7, RPS19, SRRT, ABHD8, UROD,
ZNF304, CCDC134, PSME3, E4F1, CHP1, DOCK2, MIR4781, SPA17, EIF4A3, METTL1, LRRC1, PPP5C, TRIAP1, DHX37, RCE1, MIR4519, ZNF696, MXI1, ELOVL5, LMAN2, MRPL49, PHOSPHO1, ATP6V1F, TRPM7, MIR1281,
TICAM1, GNPTG, NAF1, CBFA2T3, PLBD2, RNF185, CTU2, HERC5, ZNF17, TMEM101, TNFRSF10A, TPRKB, YTHDC1, ANKRD49, ZNF830, JMJD4, PDE4A, RPS27, TRIM37, TNFRSF14, ARV1, KYNU, CFAP57, YTHDC2, USP9X,
ZFPL1, MKNK1, GNS, ATF1, WHRN, ZNF266, UBA2, IFT38, MYBBP1A, ALG1, ZNF782, GXYLT1, RELCH, PDCD1, WDR54, KLHDC4, RPLP0, TIMMDC1, SMG9, MLKL, CLEC16A, ZNF625-ZNF20, KLF12, GET3, PLEKHA8,
VCP, VAPA, ACSL3, RALY, MED25, MANEA, SLC9A5, GTPBP3, USP11, PRPF40A, INTS12, RPS20, PXMP4, SLC2A6, PUM1, MPND, SKIC3, RIDA, TNIK, TTC33, CTNS, DKC1, DNAJC8, AFG2B, TIPARP-AS1,
GSTCD, PIGP, PARS2, NSMCE3, ABCA17P, S100A13, CSRP1, NFAT5, AP3M2, NDUFB6, ARMC9, RAB31, BRPF1, ELP2, CLN5, WDPCP, RPL23, EBP, FNDC3B, FITM2, RLF, CCDC126, SMAD5, RBBP7, ATF7IP2,
ALG11, FGGY, SIGLEC14, CNBP, ADAR, CEP55, RAB29, RABGAP1, TECPR2, UHRF2, METTL27, SNX8, TM9SF3, PEBP1, LIG4, INF2, PPDPF, ENC1, CYB5B, SCPEP1, SCARNA13, TGFB2, APTX, SMTN, ATP6V1E1,
TAF5, YWHAB, CHMP2B, DNLZ, ARL6, WIPI2, COX18, RARS1, SLC7A6OS, UTP3, EWSR1, UBXN8, STAG3L4, ZNF286A, BDP1, DNM1L, CHDH, MRPS2, SMARCA5, PHKB, NFKB2, LGALS8-AS1, BCKDK, UTP25, NUDT9,
NAGK, ABCA7, PCF11, SKA3, MAST3, WDR18, FTCDNL1, STARD3NL, BEX2, TAF1C, TRIT1, TUBA1C, TOGARAM1, KIF15, STK4, DPH2, SLC25A39, RMND1, BEX4, ELP4, NDUFA6, DIAPH2, ARMC8, LSM10, PRKAR1B,
SPC25, JAML, GPAM, PYCR2, MOSPD2, ATXN3, KLF6, MIR3917, MRPS11, CDR2, EIF3H, TMEM223, MTMR12, HSDL1, PLCG2, WDR53, MRPL53, ZNF398, CCDC28B, PRORSD1P, RAB22A, GPS2, INPP5E, HLA-E, IRAK3,
ZNF292, ATP10D, ORAI3, SDCBP, BTF3, UBE2G2, RRP8, MOSPD1, LAMTOR2, SEMA4F, DNAAF1, MUS81, SFT2D3, SSBP1, FASTKD4, KDM5B, MAP4, GLCCI1, ACO1, SEC23IP, CD1D, TMEM167A, ERCC1, ABHD4, ZNF799,
PAQR3, ATL3, POM121, MRPL14, HOXB4, GTSE1, RMDN1, TCP11, CEP57, NOP10, DCUN1D5, DFFA, UAP1L1, TOLLIP, PCDH9, SDF4, ERP29, SS18L2, FANCI, DYNC2I1, ARMCX6, NSL1, RRP1B, CMTR1, BNIP3L,
NAA25, FANCD2, CCDC150, AKAP9, SLC60A2, TULP3, MED9, PCNT, ERO1B, HSD17B10, HEATR5B, IFT56, RGS9BP, LY96, RBM14-RBM4, PRKCSH, RPS15, MTIF2, ZNF526, ZNF708, PCIF1, HNRNPM, TNKS2, TTLL9, PSMD13,
MRPL32, MR1, RER1, ZNF141, GIN1, LDHA, NDUFA9, PRCP, AASDH, VAC14, SLC25A16, UBR7, NFU1, LYSMD4, AP1AR, GLO1, MORC2-AS1, WDR55, OAS3, MTRR, SMCHD1, HCFC1R1, PTPRCAP, CLEC17A, EPG5,
MLX, EMC6, KDM1A, ABCA11P, FANCC, OPTN, TOMM6, SPTSSA, ARRDC2, NT5DC3, WDR43, DDX24, COQ9, PELI3, CNTROB, RPS24, MIR155HG, CYBRD1, CCDC24, UACA, NAPRT, OLMALINC, HMGB2, ZSWIM3, SH2D2A,
ATP6V0B, DAAM1, SNRNP48, ZNF549, ATOX1, DDX20, SGSH, H3P6, ZNF394, CPSF1, DUSP15, ZNF331, ME1, ARB2A, PAAF1, ZNF174, LAMTOR1, EIF2AK1, ZNF202, LDLR, GLI4, JPT1, ESF1, TRAM1, DNAJA1,
ERAP1, GOT2, PSMA4, SYTL1, AP3B1, ZNF738, WSB1, ACCS, RNF168, MRPL20, MDH2, CLCN7, XPO4, HMGXB3, PLD6, MARCHF5, MRPL45P2, ST3GAL5, TMEM186, GNB1L, MTMR8, TCEAL4, KPNB1, OAT, SPAG5,
NOA1, DERL1, MED28, MCCC1, TENT4B, SNHG20, FKBP2, BOLA1, CD79A, PTPN6, CTSB, TPD52, RBM7, WASHC3, TMEM60, SERINC5, AFMID, MTERF2, TASP1, UTP23, KLHL27, ARFGAP1, CTCF, EPHX2, ZNF107,
FBXO24, RNF20, IPO13, BAK1, PSMD11, H2BC8, DHODH, RAD9A, HPS1, ACOX1, RPS6KC1, ZC3H10, RPS28, TRIM61, LRCH3, KBTBD7, HECTD3, ZBTB40, TMEM169, VGLL4, NHLRC1, ZSWIM7, ALG13, IFI27L1, NTAN1,
UBE4B, CCL3, SNX3, SLC75A1, SHC1, TRMT2B, PLEKHA8P1, SOX9, TGOLN2, B3GLCT, PIP4K2B, KLHL7, DCAF5, RCL1, ZNF562, XRCC1, PARP11, ZKSCAN5, RSPH1, EXOC6B, ADAM22, ACP1, DNASE1L1, L3MBTL2, DPAGT1,
FAM162A, DNAJB1, PNPLA6, RSBN1, ITPR1, CDC42EP4, ZBTB25, CEP131, CFL2, GSTK1, CAT, MRPL51, UNC50, CNDP2, P4HA1, NEMP1, NUP58, ANGEL1, PIM2, SLC25A3, RPSA, MAP1LC3B, WRAP53, ZNF33B, TMEM14C,
ANKRD16, SCNM1, CADPS2, CSTF2, BCAS2, FGF22, ZNF593, PHYH, SMAP2, ALDH3A2, DDX19B, SLC4A2, NOP53, TMEM79, SKP2, GCN1, IFT70A, MPHOSPH10, FAM13A, XRCC6, ZNF614, HSPA14, DENR, RPS10-NUDT3, HYCC1,
MRPS16, PTPDC1, ALKBH5, MXD3, ZNF493, TMEM70, PLA2G4C, BET1, NAGPA, TMEM184A, EBI3, EIF2B4, MIR4750, F2RL3, TRIM68, CLCN5, LATS2, CEP126, MICU2, PSMC3, B3GAT3, CASTOR3P, UBOX5, EPS8, NTHL1,
LRRCC1, MIR3175, BAX, ALKBH1, NARF, ZNF93, BLOC1S5-TXNDC5, SRSF7, ZNF384, NDUFV3, CCDC191, ARHGDIB, STX16, SH3BGR, SNHG7, FDX2, MANBA, CFAP36, IPO11, JAK3, NIPBL, PRPF3, ZNF875, ALKBH4, DDX18,
KCTD5, BBS1, EXD1, VHL, PXT1, THAP1, TRAF5, STX16-NPEPL1, ENPP2, MAP3K11, FIP1L1, PRDM1, WEE1, RAP1GAP, JADE1, NUDCD3, S100PBP, PA2G4, ABCB6, CIPC, UBA3, SLC25A32, GNAI3, SUGT1P3, DNA2,
POU2AF1, DPP7, EIF3A, CC2D1B, ARAP1, IGHMBP2, FAM174B, PNPT1, VPS26A, ZFP3, CMAS, EIF3F, KIAA0825, CCDC163, RPS25, UVSSA, PNRC2, MIPEP, ANKRD37, SLC31A2, ANXA6, PCMTD1, COMMD3, POLR1C, GGA2,
TRMT10C, DTD1, NSDHL, MRM2, P2RY11, PVRIG, NUFIP2, NUFIP1, SUPT7L, SLC26A11, BACH2, TTC32, PEPD, POLE2, TRIP4, GCSAM, RAD21-AS1, PRELID3A, RALA, MIR1538, AMDHD2, FBXO32, PPP1R42, REEP4, KIF9-AS1,
MRM1, SPAG5-AS1, TYW1B, TMEM120B, GSTM2, PTPN22, MPZL3, ALAS1, DDX47, SLC30A6, SNAPC5, PSIP1, CFAP53, GMFB, SLC46A1, ZNF33A, KIDINS220, ATG16L1, EHD4, CAPZA2, ARHGAP19-SLIT1, ZSCAN12, YAE1, SNHG8, ATP5F1A,
CDC5L, APBB3, STYK1, SETD6, RPS9, NPRL3, PPP1R3E, KLF15, CNOT10, FXR1, PRR13, TRMT6, FBXO7, KIAA1143, POLR1G, CCDC167, OAZ1, FAU, SPATA4, METTL14, TATDN3, ADSS2, PPWD1, VPS35, HILPDA,
TRIM11, SLC36A1, SLC37A4, LGALS1, DENND6A, SDHD, PTBP2, LIN28B, SLC25A38, DRG2, FBXL2, ATXN2, ETFA, LRWD1, INO80D, LAX1, PPP2R3C, PIGG, CIAPIN1, KCTD7, CYTH4, SASH1, APC, CKAP5, DYNC2I2,
SLAMF8, ZNF280C, PIGS, ELOC, VMA12, TUT1, SGSM3, TSR2, WASHC2C, EXOSC1, FKBP7, TIMM21, SNIP1, LYSMD1, NUBPL, MECR, BFAR, ARHGDIA, GOLGA4, RPP14, EFCAB10, GPCPD1, CHTF8, UNC93B1, DARS2,
POP5, PAFAH2, DHPS, BNIP1, WASHC4, KHDRBS1, PIP4K2C, EZH2, XPA, UBE4A, HIBCH, MBLAC1, ATL2, TLE3, H2AJ, MADD, ARFGAP3, CASC3, CSNK2A1, MRPL4, CALHM1, TMEM232, CFL1, F2R, GOLM2,
SUCNR1, DIP2B, SPDYA, FOXRED2, NCKAP1, UBXN4, ELOVL4, RPL22L1, GSR, TMED7, NCAPD2, DMTF1, CDK4, BORA, RBM6, GHDC, TIFA, HMGCL, TIMM13, SAMM50, THYN1, GTF2B, LOH12CR2, RB1CC1, TNFSF9,
SNX11, DNAJC30, RGS2, PIGT, ABCA1, AP5Z1, RAD18, PPIA, PRKRIP1, VPS41, AMPD2, PPP1R3C, DGCR6L, RNF149, VPS37B, RAB3A, PGPEP1, POF1B, MIR3661, NAXD, ZNF586, ERLIN1, CCDC117, PRMT7, PCNA,
MAPK1IP1L, ZNF324, TCTA, ASPM, ZNF221, VAV2, HERPUD2, ZNF417, TRMT13, BTG3, RPN1, BLOC1S6, GINS4, TMC8, ZNF256, CCDC121, POFUT4, TAGLN2, MIR4453, MCOLN1, ZNF594, HS1BP3, SLC35A5, GATD1, ZNF749,
ASCC3, ZNF595, EYA3, TFG, GSTT1, TMEM50B, TCOF1, USF2, IL2RG, ZMYM5, TM7SF2, VCAM1, LETM1, NOP2, LSS, USP36, HAR1B, GTF2A2, RAB10, FYCO1, BCL6, ASB8, KAT5, IFI35, GMPPA,
GEMIN8, ZNF770, POLG2, POLR3GL, ZNF485, EXPH5, TAF2, TAF6L, SNHG15, NLRP1, COPS5, CR1L, SWI5, BRMS1, POLR1F, RNF34, TMEM59, URGCP, RNF115, USP30, HSPA9, PTDSS2, HNRNPD, SRP19, SLC35F5,
CD53, RPL22, TOMM5, VDAC3, H3-3A, MORC3, TUBGCP6, EP300, SLC35B4, DNAJC17, N4BP2L1, TRIM23, LMTK2, EIF2B3, PGBD4, ITGB2, ZNF419, MRPL45, THSD1, MBTPS2, PTCD1, MCM2, RPGRIP1L, SUMO3, PLA2G6,
ARHGAP19, SNX19, MAGED1, MTFR2, PON2, TSLIG3B, KATNIP, MIMS1, USP2, PSMD9, RHCG, UBL3, LGMN, DRC3, TMEM179B, JPX, MARCHF8, SQLE, TNPO2, TTC1, PSMG1, DNAJB2, GATAD1, WDFY1, GLB1,
MCCC2, ERI1, KCNK5, SERINC1, PPIL4, TLR4, TERT, CPEB3, PTTG1IP, CFAP263, DTX3, PARL, MTMR14, TGIF2, VEGFA, IPPK, SEPTIN2, UBE2V2, NAP1L5, WSB2, E2F8, RFC4, LNPEP, TBC1D7, ARHGAP30,
GAK, PKN2, ZNF426, ZNF624, ZCCHC4, HAGH, SORL1, IBA57, TESK2, CEP192, VPS28, GIT2, ZNF767P, TMEM102, TDP2, RNF126, HCCS, ARMCX2, C2CD5, DUSP4, VPS53, UTP15, MIEF1, AFF4, DHX33,
RBM34, ICAM3, RPS6, CD55, GPATCH4, BAG4, ORMDL3, SIRT2, TM9SF4, MSMO1, FAM120B, MIR550A2, CALCRL, DNAJC11, SIKE1, SLC25A20, NUDT14, TSN, TMEM214, CALCOCO2, CAD, TRUB2, ARHGAP12, FAM53B, LIN7C,
TMEM140, ENO2, ADGRE3, GEN1, SLC12A2-DT, RMDN3, NDUFA10, NR1D2, MARS1, GET1, LBX2, PCID2, MIR3196, NT5DC1, CDK7, FAM50A, GSDME, ZNF410, VAMP4, FGD6, TRUB1, DGUOK, AMER1, ABT1, MRPL46,
OPA1, LIPT1, HNRNPF, SPCS2, SHMT1, TIMM17A, IMPDH2, GATC, CLN6, RGS5, CXCR5, NOL7, KIF21B, NXT1, ATP6AP1, RHEBL1, HACE1, ZNF627, TIMM10B, COG8, P3H1, LCORL, SPTLC1, ZNF572, MIR4736,
MRPL21, SMYD4, ESYT2, ITGAV, ZC3HAV1L, HLA-DRB5, ANKRD13C-DT, MEF2A, TIMM8B, ASNS, SLC25A19, GAS5, POGLUT2, GGT7, IMMP1L, DCDC1, CPSF3, SKAP2, TCEAL3, MRPL16, LYSMD3, DSCC1, DUS2, TAL2, TRNAU1AP,
ANLN, RALBP1, TRANK1, ZNF354B, SYK, HMGCS1, ABHD13, XYLB, MIR1539, NCEH1, STOML1, SLC38A10, POP7, POLR3E, TADA1, CD244, OGDHL, ATP6V1G1, SMG7-AS1, SERGEF, SLC12A7, UTP20, SCAP, SRF, GABPB2,
CEP43, DDHD2, NDEL1, RRS1, LINC01816, CAMK4, BLNK, TMEM67, PNISR, PRKAR1A, ATG4C, EIF4G2, CDH15, UBE2D4, GTF3A, SEC22A, MRPL12, NR1H3, HEMK1, BLOC1S5, WDR17, RAD51C, TOMM34, SLC39A11, GNPDA1,
RCHY1, CUTA, SPOCD1, PER1, BIVM, PLEKHM3, SIGLEC17P, QSOX2, NOL10, TRIM59, NDUFA3, BANF1, PPP2R5E, GUSBP11, NIT2, BORCS5, MIR3178, EFTUD2, TJAP1, OCIAD1, PBXIP1, GIGYF2, UBXN10, SFI1, ATP6V0D1,
IRS2, HSD3B7, SIGLEC5, SLC25A5-AS1, BCLAF1, LILRB1, ZNF621, AAMP, STRADA, OTUD3, UTP4, RNF10, ERV3-1, TBC1D13, ACIN1, EIF4EBP3, DEPDC4, RAB21, MIR639, RPUSD4, SUZ12, MMAA, ZNF326, ACP6, TMEM147,
NRDC, CHD2, PSMD4, PXK, C1D, IFNLR1, ID1, HNRNPA1P10, DNAJC12, DEPDC7, FBXL15, KLHDC9, SEPTIN7P2, SUPT5H, SMPD2, NUCB1, FIGNL1, NEK10, NABP2, SMCR8, THOC5, ANO6, CREBZF, TNFRSF8, NR4A2,
CDC27, KCTD21, STMN1, VAPB, CLUH, ZNF600, NXF1, ARNT, UBR2, RPS19BP1, RMND5B, PPID, RRAGB, MIR3655, MLF1, BAP1, MPC1, FAM47E, DDX1, RNF216P1, MTDH, ADPGK, TMEM39B, MAP4K5, CSTF3,
MESD, TSTD1, DNAJC24, DIMT1, ZNF587, EXT2, HNRNPUL1, MRPL2, RAMAC, AK8, IGBP1, GUF1, MLF2, NF2, TSPAN3, SLC16A1, ZNF625, DCP1B, PCCA, SLAMF7, CSKMT, ZC3H15
